NKG2 D activating NK receptor (KLRK1)
Therapeutic Target Database, clinical trial target

Gene: KLRK1
Synonyms: NKG2Dactivating NK receptor; NKG2D type II integral membrane protein; NKG2D; NKG2-D-activating NK receptor; NKG2-D type II integral membrane protein; NK cell receptor D; Killer cell lectinlike receptor subfamily K member 1; Killer cell lectin-like receptor subfamily K member 1; D12S2489E; CD314
Function: Provides both stimulatory and costimulatory innate immune responses on activated killer (NK) cells, leading to cytotoxic activity. Acts as a costimulatory receptor for T-cell receptor (TCR) in CD8(+) T-cell-mediated adaptive immune responses by amplifying T-cell activation. Stimulates perforin-mediated elimination of ligand-expressing tumor cells. Signaling involves calcium influx, culminating in the expression of TNF-alpha. Participates in NK cell-mediated bone marrow graft rejection. May play a regulatory role in differentiation and survival of NK cells. Binds to ligands belonging to various subfamilies of MHC class I-related glycoproteins including MICA, MICB, RAET1E, RAET1G, RAET1L/ULBP6, ULBP1, ULBP2, ULBP3 (ULBP2>ULBP1>ULBP3) and ULBP4. Function as an activating and costimulatory receptor involved in immunosurveillance upon binding to various cellular stress-inducible ligands displayed at the surface of autologous tumor cells and virus-infected cells.

Drugs by highest clinical status
Phase 2: NN8555 (antagonist)
Phase 1: NKR-2 CAR-T Cells (car-t-cell-therapy); CYAD-101 (car-t-cell-therapy); CM-CS1 T-cell (car-t-cell-therapy); NKR-2 cells (car-t-cell-therapy)
